Organism: Homo sapiens
Source: ChEA3 tissue library, muscle
Content: genes co-expressed with the factor in samples of this tissue

Co-expressed genes (299):
ISOC1, ODAM, LIX1, DOK4, PDK1, GJA3, IRX4, BMP2, GATA5, NKX2-5, WFIKKN1, SORCS1, HOXB1, ZSCAN1, FBN2, SLC30A3, CCDC160, TRPC3, SPSB4, VCAM1, BEX4, C1QTNF4, TAFA4, PCYT1B, ARTN,
PKP2, HMGN3, IRX1, FOXH1, RTN4RL1, PTH1R, CRLS1, HMGCLL1, MCRIP2P1, BAMBI, ATP1B2, DPP3P2, BIK, FXYD6, FGF18, TMEM163, NUDT4, CACNB2, GGT3P, RADIL, MYH6, TLE6, TRIM24, SORCS3, KLHL14,
WNT2, EFNB3, DIPK1B, EPHA8, ATP1A1, CXXC4, KCNIP4, AMT, NPY5R, CYFIP2, KCNMB4, WDR86, KCNJ5, FAM222A, PLPPR3, PTH2, RALYL, EPB41L3, ARHGAP42, GCA, PPP1R13B, ATP5F1B, MACROH2A2, CLCNKB, CDH3,
ID4, PDE6B, SPINT2, MYL4, GATA4, F11R, SMAD6, ZC4H2, PCDHA2, ETV1, ARMH4, TDRP, LINGO1, ZNF467, MIR1915HG, UNCX, PTPRD, IRX2, GGT2P, RBPMS2, EZR, HCN4, LAPTM4B, MSX2, SC5D,
MAGEF1, AC008132.14, NPFFR2, NKX2-6, MYCN, DNAJC6, BMP7, CLCNKA, REEP6, NSUN7, HEY2, MACROH2A1, MAPK4, NREP, CCNB1IP1, CCDC141, KCNH7, LDHB, PNMA3, ARID3B, KNDC1, DAB1, EGFEM1P, BRINP2, LRRN4,
DOC2GP, SH3GL3, QPRT, ELAPOR2, IGSF3, MARK1, MDK, PCDHB15, TM7SF2, AMHR2, CNTN5, RPS27P25, TSPAN15, ADGRB2, CPS1, CORIN, SRP14, JPH3, NAALAD2, DENND5B, SEC61A2, PCDHAC2, RIMS3, UGT3A2, PNKD,
BMP5, GCHFR, SORD, TGIF2, ATF7IP2, TBX20, EMILIN2, STK26, GNAS, FAM201B, HACD1, AKIRIN1, EPOR, MYZAP, RYR2, PCDHAC1, COL4A6, CIMAP3, CTTNBP2, SNRPN, VWDE, USP11, NLGN3, PDK3, NANOGP2,
NEBL, LPAR2, KIF26B, DNAJC5G, CTPS2, TMEM41A, MYOCD, INTS6L, KLHDC9, CADPS, EXTL3, GNG5, MPPED2, BEX3, CLDN19, FGF10, CLDN6, GAL3ST3, SMIM10L2A, OGDHL, RBPMS, TNNT2, SPHKAP, PCDHA3, LYZL4,
RASSF5, DNAAF2, VSTM2L, CLDN9, FRMD4B, TSPAN6, KIAA0319, HIC2, VANGL2, FAM241B, TSTD1, AC010980.2, EFHC2, PRDX2, ATP6V1G2, SINHCAF, ISYNA1, CIB2, NINL, DKKL1, PRKCZ, NRTN, SKIDA1, ASTN1, KEL,
MEIS2, TMEM92, ATP5MC3, WNT11, SALL2, PRDM16, RAB3IP, CPNE4, EFNA1, CRISPLD1, SLC8A1, EPHB3, CDH2, KDM6A, LHFPL1, LRFN1, CHMP4C, DSP, ZMYM3, FAM131C, ABAT, CACHD1, TPM1, KLHL4, PDGFD,
TMEM141, LRRN3, MTUS2, DPY19L2P1, STRBP, TRH, POTEF, MYL7, PRICKLE1, PPIC, MAGED2, ATXN7L3B, SHROOM2, SERTM2, DLG3, TMEM200C, FIGN, CIAPIN1, TMEM223, GREB1, PLCXD3, FGFBP3, PPIL1, MATCAP2, PPP1R14C,
BEX2, COL6A4P2, DMRTC1B, IRX3, GFY, PAQR6, TNFRSF19, CENPVL1, RP11-141O19.1, NAP1L3, RP11-217O12.1, COL22A1, RNASEH1P1, NIPSNAP1, OBSL1, TBX10, SNCA, PKIB, FAAH2, PFKP, UBXN2B, TMEM69, COL4A5, CACNA1D

Transcription factor: CREM (cAMP responsive element modulator)
